abnormal sporulation resulting in formation of ascus with more or fewer than four spores
Schizosaccharomyces pombe, PomBase single-locus phenotype annotations

A sporulation phenotype in which asci that contain more or fewer than four spores form following conjugation and subsequent sporulation.

Identifier: FYPO:0001894
Synonyms: abnormal ascospore formation resulting in formation of asci with more or fewer than four spores; abnormal spore number; abnormal sporulation resulting in formation of asci with more or fewer than four spores
Parent terms: is a abnormal sporulation
Child terms with annotated genes: abnormal sporulation resulting in formation of azygotic ascus with more or fewer than four spores (5); abnormal sporulation resulting in formation of ascus with fewer than four spores (95); abnormal sporulation resulting in formation of ascus with more than four spores (8)

Genes whose perturbation gives this phenotype (26):
- arp1 (centractin family actin-like protein Arp1): arp1delta (deletion, microscopy) PMID:25736293
- bqt1 (bouquet formation protein Bqt1): bqt1delta (deletion, microscopy) PMID:23133674
- bqt2 (bouquet formation protein Bqt2): bqt2delta (deletion, microscopy) PMID:23133674
- bqt4 (integral nuclear inner membrane protein Bqt4): bqt4delta (deletion, microscopy) PMID:23133674; bqt4-F46A (amino_acid_mutation, Not assayed or wild type, microscopy) PMID:30462301; bqt4-F61A (amino_acid_mutation, Not assayed or wild type, microscopy) PMID:30462301
- cnp3 (centromere protein): cnp3delta (deletion, microscopy) PMID:19758558
- cut7 (kinesin-5 family plus-end directed microtubule motor, bimC subfamily Cut7): cut7-GFP (fusion_or_chimera, Not assayed or wild type, microscopy) PMID:32327557
- dhc1 (dynein heavy chain, minus-end directed microtubule motor Dhc1): dhc1-P1 (amino_acid_mutation, Not assayed or wild type, microscopy) PMID:25736293; dhc1delta (deletion, microscopy) PMID:25736293
- fim1 (fimbrin): fim1delta (deletion, microscopy) PMID:21832151
- jnm1 (dynactin complex subunit dynamitin): jnm1delta (deletion, microscopy) PMID:25736293
- klp5 (kinesin-8 family plus-end directed microtubule motor Klp5): klp5delta (deletion, microscopy) PMID:11739790
- klp6 (kinesin-8 family plus-end directed microtubule motor Klp6): klp6delta (deletion, microscopy) PMID:11739790
- mal3 (microtubule-binding protein Mal3): mal3delta (deletion, microscopy) PMID:23755176
- mto1 (gamma tubulin complex linker Mto1): mto1delta (deletion, microscopy) PMID:23755176
- mug5 (protein mug5): mug5delta (deletion, microscopy) PMID:25736293
- mus81 (Holliday junction resolvase subunit Mus81): mus81delta (deletion, microscopy) PMID:11719193
- myo1 (myosin I myo1): myo1delta (deletion, microscopy) PMID:21832151
- pom2 (DYRK family protein kinase Pom2): pom2delta (deletion, microscopy) PMID:22174761
- rap1 (telomere-binding protein Rap1): rap1-I655R (amino_acid_mutation, Not assayed or wild type, microscopy) PMID:23133674; rap1-F503R (amino_acid_mutation, Not assayed or wild type, microscopy) PMID:30462301; rap1-DD337AA (amino_acid_mutation, Not assayed or wild type, microscopy) PMID:26058898; 6 more
- ssm4 (dynactin microtubule-binding subunit, p150-Glued Ssm4): ssm4delta (deletion, microscopy) PMID:25736293
- sst2 (AMSH-like ubiquitin-specific protease): sst2delta (deletion, microscopy) PMID:17951524
- sst6 (ESCRT I complex subunit Vps23): sst6delta (deletion, microscopy) PMID:17951524
- taz1 (telomere length regulator): taz1delta (deletion, microscopy) PMID:23133674
- vps20 (ESCRT-III subunit protein VPS20): vps20delta (deletion, microscopy) PMID:17951524
- vps28 (ESCRT-I subunit protein VPS28): vps28delta (deletion, microscopy) PMID:17951524
- vps32 (ESCRT-III subunit protein Vps32): vps32delta (deletion, microscopy) PMID:17951524
- vps4 (AAA family ATPase Vps4): vps4delta (deletion, microscopy) PMID:17951524

Further genes annotated to more specific terms (92):
- pcp1 (gamma tubulin complex linker, pericentrin/kendrin Pcp1)
- atg1802 (phosphatidylinositol-3,5-bisphosphate binding protein Atg1802)
- rik1 (CLRC ubiquitin ligase complex WD repeat protein Rik1)
- mmc1 (protein Mmc1)
- sfr1 (DNA recombination mediator Sfr1)
- ask1 (DASH complex subunit Ask1)
- nda3 (beta-1 tubulin)
- rec25 (meiotic recombination protein Rec25)
- rec7 (meiotic recombination protein Rec7)
- SPOM_SPAC24H6.08 (uncharacterized protein)
- int6 (translation initiation factor)
- mug117 (protein mug117)
- atg101 (protein Atg101)
- kms1 (protein Kms1)
- sde2 (splicing regulator Sde2)
- mug146 (protein mug46)
- cuf2 (Cu metalloregulatory transcription factor Cuf2)
- meu13 (TBPIP family protein)
- res2 (MBF transcription factor complex subunit Res2)
- abo1 (ATPase histone chaperone Abo1)
- iss10 (protein Iss10)
- ypt7 (GTPase Ypt7)
- nup61 (nucleoporin Nup61)
- mes1 (protein Mes1)
- fkh2 (DNA-binding forkhead transcription factor Fkh2)
- tif308 (translation initiation factor eIF3h (p40))
- mug97 (protein mug97)
- swi6 (heterochromatin (HP1) family chromodomain protein Swi6)
- pom152 (nucleoporin, transmembrane ring glycoprotein subunit Pom152)
- mug27 (protein kinase Mug27/Slk1)
- atg2 (autophagy-associated protein Atg2)
- pms1 (MutL family mismatch-repair protein Pms1)
- npg1 (GTPase regulator)
- mug174 (coilin Mug174)
- csn1 (COP9/signalosome complex subunit Csn1)
- rpt6 (proteasome regulatory subunit Rpt6)
- omt2 (4-alpha-hydroxytetrahydrobiopterin dehydratase)
- dic1 (meiotic dynein intermediate chain Dic1)
- npp106 (nucleoporin Npp106)
- tht1 (nuclear membrane protein Tht1)
- ubx3 (UBX domain-containing protein Ubx3)
- ddb1 (protein Ddb1)
- crs1 (cyclin Crs1)
- dlc1 (dynein light chain Dlc1)
- pvg2 (Golgi 4,6-pyruvylated galactose (PvGal) residue biosynthesis protein Pvg2)
- rep1 (MBF transcription factor activator Rep1)
- chs1 (chitin synthase I)
- cdc2 (cyclin-dependent protein kinase Cdk1/Cdc2)
- clp1 (Cdc14 family protein phosphatase Clp1)
- pds5 (sister chromatid cohesion factor Pds5)
- nup132 (nucleoporin, WD repeat Nup132)
- moc3 (DNA-binding transcription factor Moc3)
- cdt2 (WD repeat protein Cdt2)
- nup124 (nucleoporin Nup124)
- tht2 (karyogamy protein Tht2)
- spn2 (septin spn2)
- mug57 (protein mug57)
- moa1 (meikin)
- spo5 (meiotic RNA-binding protein 1)
- ely5 (nuclear pore protein Ely5)
- erf2 (palmitoyltransferase Erf2)
- hop1 (synaptonemal complex-associated protein hop1)
- mfr1 (ubiquitin ligase Mfr1)
- spn6 (septin Spn6)
- nup37 (nucleoporin)
- set7 (histone lysine methyltransferase Set7)
- nse1 (Smc5-6 complex ubiquitin-protein ligase E3 subunit Nse1)
- num1 (dynein-anchoring factor Num1)
- acp1 (F-actin-capping protein alpha subunit)
- rec24 (meiotic recombination protein Rec24)
- rec27 (meiotic recombination protein Rec27)
- slp1 (ubiquitin ligase Slp1)
- clr4 (histone lysine H3-K9 methyltransferase (Suv39) Clr4)
- rec12 (DNA topoisomerase type II (DSB-forming) Rec12/Spo11)
- nup120 (nucleoporin, WD repeat Nup120)
- gtb1 (gamma-tubulin)
- pkl1 (kinesin-14 family minus-end directed microtubule motor Pkl1)
- sid4 (SIN component scaffold protein Sid4)
- mcp6 (horsetail movement protein Hrs1/Mcp6)
- apc14 (anaphase-promoting complex subunit Apc14)
- sgo1 (shugoshin Sgo1)
- mcp7 (protein Mcp7)
- ppk16 (serine/threonine protein kinase Ppk16)
- acp2 (F-actin-capping protein beta subunit acp2)
- rec8 (meiotic cohesin complex kleisin subunit Rec8)
- spn7 (meiotic septin Spn7)
- suc1 (cyclin-dependent protein kinase regulatory subunit Suc1)
- sal3 (karyopherin/importin beta family nuclear import signal receptor Sal3)
- cda1 (chitin deacetylase Cda1)
- plo1 (Polo kinase Plo1)
- mug184 (protein mug184)
- dma1 (mitotic spindle checkpoint ubiquitin ligase Dma1)
